Organism: Homo sapiens
Source: Harmonizome dataset TISSUES Text-mining Tissue Protein Expression Evidence Scores
Set type: tissue
Association: protein-tissue associations from automated text-mining of biomedical literature
Measurement: association by text-mining

Genes (136):
TENT4A, MYC, OVCA2, DDX54, XAB2, KDM7A, FAM215A, SERPINB2, RARA, EBNA1BP2, MX2, SP140, TOP1, ITGAM, SUPT6H, IER2, ZNF24, NEK1, MGAT4B, ASB2, MGAT4A, DCK, DPH1, ANXA5, ANXA8,
ST8SIA6, MPO, ABCB1, TNF, ST8SIA1, PPP6C, CASP3, RARS1, PPP5C, PPP3CC, PPP2CB, VNN2, PARP1, COL11A2P1, TFRC, PPEF1, PPP1CB, PPP3CB, EIF4EBP2, TM4SF1, PPP1CC, CUL2, ABCC1, PPP3CA, ELOB,
SLC7A1, PDP1, PPP4C, CTSA, PPP1CA, PLSCR1, TOP3A, PPP2CA, SERPINF1, CEACAM8, TSPAN8, CFAP74, KDM6B, CDA, FAS, DFFB, BORA, PLG, MALL, MGAT3, FUT4, TRIM24, CUL5, HDAC8, DHFR,
PTPA, CDK1, BCL2L1, LTF, MGAT5, ZNF77, SP100, B4GALNT1, CD53, SPA17, MSH3, CAT, PRP4K, IFNG, TLK1, FTL, CSF2, LYZ, HECA, SRMS, STK4, GYPE, MAP4K5, BAX, PRKD3,
TP53, SELPLG, PLK4, ENO2, IL3, NUMBL, CTNNBIP1, AKR1A1, CASP8, SPN, CD63, CD37, LPO, ODC1, CHPF, SAT1, SOD2, CD34, KLK6, CHI3L1, CSF1R, MMD, FGF3, ENDOG, FTH1,
AHCY, PCLAF, CYP26A1, RNASEL, SLC12A1, CD7, MARK2, UBASH3B, CDKN1B, SRI, CDKN1A

Gene set: promyelocytic leukemia cell line
